Organism: Homo sapiens
Source: MSigDB 2026.2.Hs, Human Phenotype Ontology

Members (156):
PRKAR1A, MYL2, JUP, GATA2, CNNM2, CACNB4, SLC1A3, STAT3, SLC20A2, ABCC9, PRRT2, CHD2, KCNQ1, DNMT3A, KCNE1, MED12, MAX, IL10, DKK1, CALR, RARA, KCNA1, TTN, VHL, SDHAF2,
SCN2B, IRF2BP2, NOP56, MYO7A, RYR1, TBL1XR1, TPK1, PITX2, TLR4, FH, NUMA1, NAGA, STAT4, IL12A, GYG1, PDGFB, UBAC2, NKX2-5, MAPK10, GATA6, BRAF, BCOR, COCH, KCNJ2, SH2B3,
RRP12, EMD, SLC12A3, FDXR, CUX2, ZBTB16, CDH23, THPO, MYL4, GCGR, CACNA1A, JAM2, IL23R, MYORG, SCN1B, SCN2A, SCN3B, NKX2-6, ATP1A2, MEN1, KCNE2, P4HA2, EPOR, SDHA, ADA2,
CCR1, PML, TP53, CACNA1G, SRPK3, KCNQ2, ATP6V1B1, NF1, EPAS1, GLA, FAS, SCN4B, FLI1, GATA5, SDHB, NPM1, GATA4, FIP1L1, KCNJ3, IFNGR1, PDGFRB, TMEM127, TET2, NOTCH3, IL12A-AS1,
MYD88, KCNA5, C4A, DNM1, MAU2, NAA60, FOXI1, FGF14, KIF1B, NPPA, CMPK2, CCND1, GABRB3, CTNNB1, HLA-DRB1, SDHC, KCNJ10, STAT5B, SLC26A4, SCN1A, MPL, IL12B, NABP1, GJA5, TRPM4,
XPR1, RET, MLX, SLC25A11, DLST, MDH2, MEFV, NR0B1, CLCNKB, SUFU, DBH, KLRC4, VSX1, NF2, HLA-B, JAK2, RFC4, NUP155, SDHD, TNFRSF1A, LAMB1, PTPN22, CALM1, AIP, LRP4,
ERAP1, AIFM1, MVK, KCNJ5, SCN5A, GCDH

Gene list: HP_VERTIGO
Vertigo. An abnormal sensation of spinning while the body is actually stationary. [https://orcid.org/0000-0002-0736-9199]
Exact source: HP:0002321
